Organism: Rattus norvegicus
Source: Rat Genome Database disease ontology annotations
Evidence codes: ISO sequence orthology

Genes annotated directly (1):
- Surf1 (SURF1, cytochrome c oxidase assembly factor): ISO from ClinVar PMID:28429146

Disease: Leigh Syndrome due to Mitochondrial Complex IV Deficiency
Identifier: DOID:9000658
Parent terms: is a Leigh disease
